microRNA set: glucocorticoid metabolic process (GO:0008211)
Species: Mus musculus
Database: miEAA, GO Annotations indirect mature

microRNAs (18):
- mmu-miR-669f-3p
- mmu-miR-28c
- mmu-miR-362-5p
- mmu-miR-28b
- mmu-miR-7b-5p
- mmu-miR-132-3p
- mmu-miR-129-5p
- mmu-miR-5130
- mmu-miR-324-3p
- mmu-miR-149-5p
- mmu-miR-181a-5p
- mmu-miR-223-3p
- mmu-miR-136-5p
- mmu-miR-22-3p
- mmu-miR-30e-5p
- mmu-miR-3057-5p
- mmu-miR-425-5p
- mmu-miR-1897-5p
